coproporphyrinogen oxidase activity
Homo sapiens, Gene Ontology annotations

Catalysis of the reaction: coproporphyrinogen III + 2 H+ + O2 = 2 CO2 + 2 H2O + protoporphyrinogen IX.

Identifier: GO:0004109
Synonyms: coprogen oxidase activity; coproporphyrinogen-III oxidase activity; coproporphyrinogenase activity
Parent terms: is a oxidoreductase activity, acting on the CH-CH group of donors, oxygen as acceptor
Aspect: molecular function
Evidence codes: EXP inferred from experiment; IBA biological aspect of ancestor; IDA direct assay; IEA electronic annotation; TAS traceable author statement

Genes annotated directly (2):
- RSAD1 (radical S-adenosyl methionine domain containing 1): enables, IEA
- CPOX (coproporphyrinogen oxidase): enables, IDA PMID:7987309; EXP PMID:8159699; TAS PMID:9888388; IEA; 1 more
